PUM2
Homo sapiens, miEAA, miRTarBase mature

microRNAs (29):
- hsa-miR-10a-5p
- hsa-miR-1207-5p
- hsa-miR-125a-5p
- hsa-miR-134-5p
- hsa-miR-193b-5p
- hsa-miR-211-3p
- hsa-miR-218-5p
- hsa-miR-31-3p
- hsa-miR-3170
- hsa-miR-340-5p
- hsa-miR-34a-5p
- hsa-miR-3616-3p
- hsa-miR-3674
- hsa-miR-3675-5p
- hsa-miR-3684
- hsa-miR-4436b-3p
- hsa-miR-4494
- hsa-miR-4632-5p
- hsa-miR-4763-3p
- hsa-miR-583
- hsa-miR-615-3p
- hsa-miR-649
- hsa-miR-6721-5p
- hsa-miR-6735-5p
- hsa-miR-6743-5p
- hsa-miR-6855-5p
- hsa-miR-6879-5p
- hsa-miR-6890-5p
- hsa-miR-7843-5p
